PD090625
Homo sapiens, Probes & Drugs

Targets (4):
- OPRK1 (opioid receptor kappa 1): cellular pActivity 6.77
- OPRD1 (opioid receptor delta 1): cellular pActivity 5.91
- OPRL1 (opioid related nociceptin receptor 1): cellular pActivity 8.85
- OPRM1 (opioid receptor mu 1): cellular pActivity 7.16
